Gene list: NTRK3
Species: Homo sapiens
Database: Harmonizome dataset KEA Substrates of Kinases
Description: neurotrophic tyrosine kinase, receptor, type 3. This gene encodes a member of the neurotrophic tyrosine receptor kinase (NTRK) family. This kinase is a membrane-bound receptor that, upon neurotrophin binding, phosphorylates itself and members of the MAPK pathway. Signalling through this kinase leads to cell differentiation and may play a role in the development of proprioceptive neurons that sense body position. Mutations in this gene have been associated with medulloblastomas, secretory breast carcinomas and other cancers. Several transcript variants encoding different isoforms have been found for this gene. [provided by RefSeq, Jul 2011] (NCBI Entrez Gene Database, 4916)
Link: http://www.ncbi.nlm.nih.gov/gene/4916
Set type: kinase
Association: substrate-kinase associations from low-throughput or high-throughput phosphoproteomics data
Measurement: association by data aggregation

Genes (4):
- SHC2 (SHC adaptor protein 2)
- NTRK3 (neurotrophic receptor tyrosine kinase 3)
- MAPK1 (mitogen-activated protein kinase 1)
- RASGRF1 (Ras protein specific guanine nucleotide releasing factor 1)
